Organism: Drosophila melanogaster
Source: Alliance of Genome Resources disease annotations
Evidence codes: IEA electronic annotation

Associated genes (24):
- Cyp6a13 (Cytochrome P450 6a13): implicated via orthology, IEA based on CYP3A4 (Hsa)
- Cyp6a14 (Cytochrome P450 6a14): implicated via orthology, IEA based on CYP3A4 (Hsa)
- Cyp6a16 (Cytochrome P450 6a16): implicated via orthology, IEA based on CYP3A4 (Hsa)
- Cyp6a17 (Cytochrome P450 6a17): implicated via orthology, IEA based on CYP3A4 (Hsa)
- Cyp6a18 (Cytochrome P450 6a18): implicated via orthology, IEA based on CYP3A4 (Hsa)
- Cyp6a19 (Cytochrome P450 6a19): implicated via orthology, IEA based on CYP3A4 (Hsa)
- Cyp6a20 (Cytochrome P450 6a20): implicated via orthology, IEA based on CYP3A4 (Hsa)
- Cyp6a23 (Cytochrome P450 6a23): implicated via orthology, IEA based on CYP3A4 (Hsa)
- Cyp6a8 (Cytochrome P450 6a8): implicated via orthology, IEA based on CYP3A4 (Hsa)
- Cyp6a9 (Cytochrome P450 6a9): implicated via orthology, IEA based on CYP3A4 (Hsa)
- Cyp6d2 (Cytochrome P450 6d2): implicated via orthology, IEA based on CYP3A4 (Hsa)
- Cyp6d4 (Cytochrome P450 6d4): implicated via orthology, IEA based on CYP3A4 (Hsa)
- Cyp6d5 (Cytochrome P450 6d5): implicated via orthology, IEA based on CYP3A4 (Hsa)
- Cyp6g1 (Cytochrome P450 6g1): implicated via orthology, IEA based on CYP3A4 (Hsa)
- Cyp6g2 (Cytochrome P450 6g2): implicated via orthology, IEA based on CYP3A4 (Hsa)
- Cyp6v1 (Cytochrome P450 6v1): implicated via orthology, IEA based on CYP3A4 (Hsa)
- Cyp6w1 (Cytochrome P450 6w1): implicated via orthology, IEA based on CYP3A4 (Hsa)
- Cyp9b1 (Cytochrome P450 9b1): implicated via orthology, IEA based on CYP3A4 (Hsa)
- Cyp9b2 (Cytochrome P450 9b2): implicated via orthology, IEA based on CYP3A4 (Hsa)
- Cyp9c1 (Cytochrome P450 9c1): implicated via orthology, IEA based on CYP3A4 (Hsa)
- Cyp9f2 (Cytochrome P450 9f2): implicated via orthology, IEA based on CYP3A4 (Hsa)
- Cyp9f3 (Cytochrome P450 9f3): implicated via orthology, IEA based on CYP3A4 (Hsa)
- Cyp9h1 (Cytochrome P450 9h1): implicated via orthology, IEA based on CYP3A4 (Hsa)
- Hr96 (Hormone receptor-like in 96): implicated via orthology, IEA based on vdra (Dre)

Further genes annotated to more specific terms (11):
- Cyp12a4 (Cytochrome P450 12a4)
- Cyp12a5 (Cytochrome P450 12a5)
- Cyp12b2 (Cytochrome P450 12b2)
- Cyp12c1 (Cytochrome P450 12c1)
- Cyp12d1-d (Cytochrome P450 12d1 distal)
- Cyp12d1-p (Cytochrome P450 12d1 proximal)
- Cyp12e1 (Cytochrome P450 12e1)
- Cyp18a1 (Cytochrome P450 18a1)
- Cyp301a1 (Cytochrome P450 301a1)
- Cyp49a1 (Cytochrome P450 49a1)
- sad (shadow)

Disease: vitamin D-dependent rickets
A bone development disease that is characterized by softening and weakening of the bones, hypocalcemia, high levels of parathyroid hormone and hypophosphatemia.
Identifier: DOID:0080883
Parent terms: is a bone development disease; is a rickets
Child terms with annotated genes: vitamin D-dependent rickets type 2A (1); vitamin D-dependent rickets type 1A (10); vitamin D-dependent rickets type 1B (1)
